carotenemia
Drosophila melanogaster, Alliance of Genome Resources disease annotations

An acquired metabolic disease that is characterized by yellow-orange skin pigmentation due to high levels of carotene in blood.

Identifier: DOID:9969
Synonyms: hypercarotinemia
Parent terms: is a acquired metabolic disease
Evidence codes: IEA electronic annotation

Associated genes (1):
- ninaB (neither inactivation nor afterpotential B): implicated via orthology, IEA based on BCO1 (Hsa)
